# broad distal phalanx of finger

Organism: Homo sapiens
Source: Harmonizome dataset HPO Gene-Disease Associations
Set type: phenotype
Association: gene-phenotype associations by mapping disease genes to disease phenotypes
Measurement: association by data aggregation

Abnormally wide (broad) distal phalanx of finger. (Human Phenotype Ontology, HP_0009836)

Genes (8):
B3GALT6 B3GAT3 FGFR2 FLNA HOXD13 IFT122 KIF22 WDR19

Link: http://compbio.charite.de/hpoweb/showterm?id=HP:0009836
